Organism: Drosophila melanogaster
Source: Alliance of Genome Resources curated wild-type expression

Genes expressed here (6):
- dsx (doublesex): (adult stage, in situ reporter) PMID:22658598; (adult stage, in situ reporter) PMID:20454565
- fru (fruitless): (adult stage, in situ reporter) PMID:22658598; (adult stage, in situ reporter) PMID:19249273
- Oamb (Octopamine receptor in mushroom bodies): (adult stage, in situ reporter) PMID:35880044
- Octbeta2R (Octopamine beta2 receptor): (adult stage, in situ reporter) PMID:35880044
- ppk (pickpocket): (adult stage, in situ reporter) PMID:19249273; (adult stage, in situ reporter) PMID:22658598
- SPR (Sex peptide receptor): (adult stage, immunohistochemistry) PMID:19249273

Further genes annotated to more specific terms (2):
- Hsp60C (Heat shock protein 60C)
- Mef2 (Myocyte enhancer factor 2)

Structure: lateral oviduct
Epithelial tube that connects the ovary to the common oviduct (McQueen et al., 2022). It is lined with a chitinous intima, and surrounded by muscle (McQueen et al., 2022). There are two of these per organism (one per ovary) (McQueen et al., 2022). They usually have a loop near the base of the ovary in unmated females; the loop relaxes after mating to allow egg transit (Kapelnikov et al., 2008; McQueen et al., 2022).
Identifier: FBbt:00004912
Parent terms: is a epithelial tube; is a female-specific anatomical entity; part of oviduct
Child terms with annotated genes: lateral oviduct circular muscle cell (2)
